# FOXF1 human tf ARCHS4 coexpression

Organism: Homo sapiens
Source: Enrichr library ARCHS4 TFs Coexp
Set type: genes whose expression correlates most with the named gene across public RNA-seq samples
Resource: http://amp.pharm.mssm.edu/archs4

Genes (299):
ANGPTL2, YAP1, LGALS1, EPAS1, MARVELD1, TGFBR2, DSEL, TWSG1, PCDHGA4, COL3A1, SMURF2, DDR2, PLOD1, ZNF469, HIC1, ZMAT3, RAB11FIP5, LTBP2, FBLN5, TAX1BP3, PARVA, DAB2, LRRC17, CD151, LTBP1,
LBH, ARSI, CLIC4, TRIO, TFPI2, CAPN2, ACO1, ABCC4, NRG1, CD248, CCN2, RCN3, VASN, SEC24D, ITGB1, ITM2A, P3H3, BDNF, INHBA, FGF5, DKK3, PCOLCE, ARSJ, COLEC10, PALM2AKAP2,
CDC50A, NID2, PLAU, POFUT2, TRPA1, SNAI2, ECE1, TNS3, RAI14, AHRR, OLFML3, SFRP1, LASP1, LTBP4, PDGFRA, ADAMTS12, IL6ST, IL1R1, GJA4, GPX8, TBX5, CYBRD1, MXRA7, TRNP1, SLC12A4,
IRS1, QSOX1, GAS6, LAMB1, NOMO1, ZCCHC24, SMAD3, SH3BP4, COL16A1, TRHDE, ADAMTS1, TCF21, TIMP2, SNX18, MVP, SH3RF3, CTHRC1, ABLIM3, MFAP4, TGFBI, EPB41L2, PCDH18, TEAD1, PXDN, LOXL2,
OSMR, MYOF, PCDHGA7, TAGLN, SLC39A7, TSPAN4, ECM1, MRC2, GALNT2, CDKN1A, MXRA8, CDH11, RHBDF1, CLMP, COL5A1, FKBP9, CNOT12, FSTL1, SYDE1, KDELR3, COL1A1, MFGE8, PAMR1, CALU, SPRED2,
NT5E, ANO4, P3H1, SMTN, TWIST2, EXT1, DOCK1, TRIR, COL6A3, CAVIN1, THSD4, TMEM158, BDKRB1, COL1A2, PTPN14, NOMO2, TNFRSF10D, DLC1, ADAM9, LIF, CRIM1, SEC61A1, TNFRSF11B, RPS6KA2, PDGFRB,
CYGB, FZD2, ATP2B4, EMILIN1, NBL1, MRGPRF, MMP14, PDE5A, FOXD1, KIRREL1, LAMC1, FAT1, RECK, F2R, LAMA4, NID1, RBMS2, TPM4, NIBAN2, ZC3H7B, DAP, IGFBP5, RAMP2, GREM1, ADAMTS2,
LOX, EHD2, SCARA3, RRBP1, ANXA5, EVA1B, H6PD, SLC39A13, LRP1, CD81, FLNC, PCDHGB5, TMTC1, MGAT5, PVR, BDKRB2, MYH9, ARHGAP23, AFAP1, SVEP1, GRK5, CCN1, BMP1, TMEM184B, SEPTIN10,
FAM114A1, ABL1, IGFBP4, GPR176, PRSS12, CRTAP, PTK7, WNT5B, APLP2, HGF, COL5A2, COL6A2, RP11-231C18.3, NDST1, CCND1, ACTN1, GALNT5, STOM, WNT2, HEG1, ANXA6, P4HB, FN1, MYO1C, TPM2,
RP11-674I16.1, HRAS, AMOTL2, LAYN, FBN1, SURF4, SH3PXD2A, TUBB6, VEGFC, TGFB1I1, ADGRA2, CEMIP, GPC1, COL4A2, LPAR1, ANTXR1, WNT5A, SHC1, KLHL5, SMPD1, COL6A1, C1S, SLC38A2, CITED2, FRMD6,
CCDC68, KANK2, VCL, WLS, TBX2, MYL9, APCDD1L, SLCO2A1, SDF4, CREB3L1, PHLDB1, HOXB5, MICAL2, CHRM2, SCARF2, HDLBP, MYLK, SNX33, TEAD3, DCN, TBX3, ABCC1, TFE3, PSMD1, MMP2,
EFEMP2, ITGA5, FOXL1, TRAM2, TEK, ZDHHC7, SEPTIN11, EVC, PCYOX1, FKBP10, MMP1, BCAR1, LOXL1, AC090094.1, SERPINH1, ARHGEF17, COPZ2, CDR2, CSRP1, C1R, LAMB2, CKAP4, COL12A1, ITPRIPL2
